# fertilization (GO:0009566)

Organism: Homo sapiens
Source: miEAA, GO Annotations indirect mature

microRNAs (151):
hsa-let-7f-5p, hsa-miR-567, hsa-miR-526b-5p, hsa-miR-711, hsa-let-7i-5p, hsa-miR-183-5p, hsa-miR-4458, hsa-miR-4470, hsa-miR-6090, hsa-miR-5590-3p, hsa-let-7b-5p, hsa-miR-616-5p, hsa-miR-4691-3p, hsa-miR-1207-5p, hsa-miR-4713-3p, hsa-miR-4500, hsa-miR-7107-5p, hsa-miR-6851-5p, hsa-miR-4796-3p, hsa-miR-4441, hsa-miR-887-3p, hsa-miR-197-3p, hsa-miR-877-3p, hsa-miR-106a-5p, hsa-miR-450b-3p,
hsa-miR-92a-3p, hsa-miR-4266, hsa-miR-4652-5p, hsa-miR-3924, hsa-miR-4485-3p, hsa-miR-1908-5p, hsa-miR-1909-3p, hsa-miR-4736, hsa-miR-4635, hsa-miR-7150, hsa-miR-20b-5p, hsa-miR-6730-5p, hsa-miR-6507-5p, hsa-miR-223-5p, hsa-miR-98-5p, hsa-miR-526b-3p, hsa-miR-383-5p, hsa-miR-3613-3p, hsa-miR-1199-5p, hsa-miR-6809-5p, hsa-miR-3185, hsa-miR-182-3p, hsa-miR-4763-3p, hsa-miR-3609, hsa-miR-142-5p,
hsa-miR-519d-3p, hsa-miR-3199, hsa-miR-4779, hsa-miR-5011-5p, hsa-miR-4451, hsa-miR-373-5p, hsa-miR-4645-5p, hsa-miR-6729-3p, hsa-miR-17-5p, hsa-miR-6823-3p, hsa-miR-4650-3p, hsa-miR-3138, hsa-miR-638, hsa-miR-6787-5p, hsa-miR-5584-3p, hsa-miR-744-5p, hsa-miR-92b-3p, hsa-miR-548at-5p, hsa-miR-6722-3p, hsa-miR-505-3p, hsa-miR-6857-3p, hsa-miR-4695-5p, hsa-miR-3157-5p, hsa-miR-4698, hsa-miR-570-3p,
hsa-miR-488-3p, hsa-miR-106b-5p, hsa-let-7c-5p, hsa-miR-6810-3p, hsa-miR-3529-5p, hsa-miR-4502, hsa-miR-190a-3p, hsa-miR-331-3p, hsa-miR-372-5p, hsa-miR-4802-5p, hsa-miR-6751-3p, hsa-miR-4524a-3p, hsa-miR-4673, hsa-miR-4307, hsa-let-7d-5p, hsa-miR-3937, hsa-miR-6754-5p, hsa-miR-663a, hsa-miR-6801-3p, hsa-miR-148a-5p, hsa-miR-3689d, hsa-miR-3682-3p, hsa-miR-32-5p, hsa-miR-8052, hsa-miR-202-3p,
hsa-miR-423-5p, hsa-miR-4740-5p, hsa-miR-548m, hsa-miR-5571-3p, hsa-miR-4443, hsa-miR-1234-3p, hsa-miR-2114-3p, hsa-miR-371a-5p, hsa-miR-1343-5p, hsa-let-7g-5p, hsa-miR-93-5p, hsa-miR-561-3p, hsa-miR-6761-5p, hsa-miR-4650-5p, hsa-miR-511-3p, hsa-miR-3912-5p, hsa-miR-769-3p, hsa-miR-6873-5p, hsa-miR-548ah-5p, hsa-miR-371b-5p, hsa-miR-1226-3p, hsa-miR-1296-5p, hsa-miR-4329, hsa-miR-335-5p, hsa-miR-769-5p,
hsa-miR-4690-5p, hsa-miR-1288-5p, hsa-miR-4293, hsa-miR-20a-5p, hsa-miR-4456, hsa-miR-34a-5p, hsa-miR-297, hsa-miR-198, hsa-miR-5707, hsa-miR-4303, hsa-miR-6165, hsa-miR-939-5p, hsa-miR-5681a, hsa-miR-6510-5p, hsa-miR-1468-3p, hsa-miR-379-5p, hsa-miR-5690, hsa-miR-211-3p, hsa-miR-1287-3p, hsa-miR-6732-3p, hsa-miR-1282, hsa-let-7a-5p, hsa-miR-6867-5p, hsa-miR-4251, hsa-miR-4270,
hsa-let-7e-5p
